Organism: Homo sapiens
Source: Gene Ontology annotations
Aspect: molecular function
Evidence codes: IBA biological aspect of ancestor; IDA direct assay; IEA electronic annotation; ISS sequence or structural similarity

Genes annotated directly (2):
- BCAT2 (branched chain amino acid transaminase 2): enables, IDA PMID:8702755; IBA; IEA
- BCAT1 (branched chain amino acid transaminase 1): enables, ISS; IBA; IEA

GO term: L-isoleucine:2-oxoglutarate transaminase activity
Catalysis of the reaction: L-isoleucine + 2-oxoglutarate = (S)-3-methyl-2-oxopentanoate + L-glutamate.
Identifier: GO:0052656
Synonyms: L-isoleucine aminotransferase activity; L-isoleucine-2-oxoglutarate transaminase activity
Parent terms: is a branched-chain-amino-acid:2-oxoglutarate transaminase activity
